# regulation of endosomal vesicle fusion

Organism: Homo sapiens
Source: Gene Ontology annotations
Aspect: biological process
Evidence codes: IEA electronic annotation; ISS sequence or structural similarity

Any process that modulates the frequency, rate or extent of endosomal vesicle fusion.

Genes annotated directly (1):
- SPHK1 (sphingosine kinase 1): involved in, ISS; IEA

Identifier: GO:1905364
Synonyms: regulation of endosome vesicle fusion
Parent terms: is a regulation of vesicle fusion
Regulates: regulates endosomal vesicle fusion
